microRNA set: myeloid cell homeostasis
Species: Homo sapiens
Database: miEAA, miRPathDB GO Biological process mature

microRNAs (43):
hsa-miR-1-3p, hsa-miR-101-3p, hsa-miR-106a-5p, hsa-miR-106b-5p, hsa-miR-1179, hsa-miR-125a-5p, hsa-miR-125b-5p, hsa-miR-126-3p, hsa-miR-126-5p, hsa-miR-128-3p, hsa-miR-135a-5p, hsa-miR-135b-5p, hsa-miR-141-3p, hsa-miR-145-5p, hsa-miR-148a-3p, hsa-miR-155-5p, hsa-miR-17-5p, hsa-miR-181a-5p, hsa-miR-187-5p, hsa-miR-199a-5p, hsa-miR-19a-3p, hsa-miR-200a-3p, hsa-miR-200c-3p, hsa-miR-205-5p, hsa-miR-20a-5p,
hsa-miR-20b-5p, hsa-miR-21-5p, hsa-miR-210-3p, hsa-miR-218-5p, hsa-miR-22-3p, hsa-miR-221-3p, hsa-miR-222-3p, hsa-miR-223-3p, hsa-miR-26a-5p, hsa-miR-27a-3p, hsa-miR-3160-3p, hsa-miR-324-3p, hsa-miR-34a-5p, hsa-miR-34b-5p, hsa-miR-494-3p, hsa-miR-582-5p, hsa-miR-652-3p, hsa-miR-9-5p
